Organism: Homo sapiens
Source: Gene Ontology annotations
Aspect: biological process
Evidence codes: IEA electronic annotation

Genes annotated directly (1):
- NFKBIZ (NFKB inhibitor zeta): involved in, IEA

Further genes annotated to more specific terms (10):
ABL1, ATF2, BID, CAPN10, CASP6, DNMT3A, EDNRA, GSN, RYR2, SIX3

GO term: epithelial cell apoptotic process
Any apoptotic process in an epithelial cell.
Identifier: GO:1904019
Synonyms: epitheliocyte apoptotic process
Parent terms: is a apoptotic process
Child terms with annotated genes: type B pancreatic cell apoptotic process (2); hepatocyte apoptotic process (5); podocyte apoptotic process (2); lens fiber cell apoptotic process (1)
